Disease: Familial Retinoblastoma
Species: Homo sapiens
Database: DisGeNET, all sources
UMLS: C0751483
Class: Neoplastic Process

Score 0.3 or more (2):
- RB1 (RB transcriptional corepressor 1)
- MYCN (MYCN proto-oncogene, bHLH transcription factor)

Score below 0.1, mostly text-mined (10):
- ESD (esterase D)
- MDM2 (MDM2 proto-oncogene)
- CGA (glycoprotein hormones, alpha polypeptide)
- MDM4 (MDM4 regulator of p53)
- MSH2 (mutS homolog 2)
- RENBP (renin binding protein)
- STK11 (serine/threonine kinase 11)
- XRS (X-ray sensitivity)
- TCHP (trichoplein keratin filament binding)
- MIR34B (microRNA 34b)
